GO term: serine-type endopeptidase complex
Species: Macaca mulatta
Database: Gene Ontology annotations
Description: A protein complex which is capable of serine-type endopeptidase activity.
Identifier: GO:1905370
Parent terms: is a serine-type peptidase complex; is a endopeptidase complex
Child terms with annotated genes: signal peptidase complex (7); mitochondrial inner membrane peptidase complex (2)
Aspect: cellular component
Evidence codes: IEA electronic annotation

Genes annotated directly: part of, IEA (8):
CFH FCN3 HTRA2 LOC712405 MBL2 PLAU PLAUR THBD

Further genes annotated to more specific terms (9):
IMMP1L IMMP2L LOC696079 LOC707684 SEC11A SEC11C SPCS1 SPCS2 SPCS3
